PMC6317931-CAS-110-157-s006.xlsx-down-regulated genes-Table S4 The List Of Differentially Expressed Genes Induced By sh-DEPDC1 RNA-Seq Data
Homo sapiens, Enrichr library Rummagene signatures

Study: PMC6317931
Set type: gene sets mined from supplementary tables of open-access papers
Resource: https://rummagene.com/

Labelled down (155):
ACY3 ACYP2 ADGRG5 AHCYL2 AKR1C1 AKR1C2 AKR1C3 AKR1C4 ALDH3A1 ALPG ALPI ALPP ANKRD34A ART1 ATOSA ATOSB AVPR2 CA5A CAB39L CAPN5 CCL5 CD70 CDHR5 CDKN1A CHRNA10
CLIC3 COL15A1 COX6B2 CPEB4 CRABP2 CREB3L3 CRIP2 CXCL10 CXCL11 CYP1A1 DEPDC1 DES DHX58 DISP1 DNAAF19 DNAAF3 DPF1 EDN2 EFCAB12 EFR3B EHF EIF4EBP3 EML6 EXOC3L4 F10
FAM117B FBXL17 FBXO2 FGF12 FXYD3 FXYD4 FZD5 GABRA3 GATA1 GLO1 GNB5 GNRH1 GPT GSTT2 GSTT2B HGD HHIPL2 HNF4G HPSE IDH1 IL2RG KCNK3 KRT15 KRT81 LMNB1
LRRC75A LYG1 MAML1 MAP1A MBOAT1 MDK METTL8 MFSD2A MLXIPL MRGPRF MUC16 MXD1 MYO1G MYORG NATD1 NIPAL1 NLGN3 NOXO1 NR4A2 OAS2 P2RX1 PDK3 PGAM2 PGM2L1 PLEKHA4
PLEKHG5 POMK PPP1R3G PRICKLE4 PRODH PRSS27 PRSS36 PRSS8 PTBP3 PTGDS RAB17 RAB26 RASD1 RASGEF1A RHPN2 RHPN2P1 RNF38 RPRM RRAD RRM2 SAA1 SAA2 SELENOP SLC34A3 SLC35D1
SLC47A1 SLC47A2 SNED1 SPART SPINK4 SPOCD1 STRA6 STX1B SUSD2 TAPBPL TGFB3 TJP3 TM7SF2 TMEM117 TMEM89 TMOD1 TNFAIP6 TOB2 TP53I11 TP53INP2 TRIM31 TRIM62 TTYH2 UHMK1 VSIR
WFIKKN1 WNT6 ZBTB32 ZNF804A ZSWIM5
